# ventricular septum morphogenesis

Organism: Sus scrofa
Source: Gene Ontology annotations
Aspect: biological process
Evidence codes: IEA electronic annotation; ISS sequence or structural similarity

The developmental process in which a ventricular septum is generated and organized. A ventricular septum is an anatomical structure that separates the lower chambers (ventricles) of the heart from one another.

Genes annotated directly (1):
- SOX11 (SRY-box transcription factor 11): involved in, ISS; IEA

Genes annotated directly: involved in, IEA (17):
ADAMTS19, APLNR, HES1, HEY2, HEYL, NKX2-5, NOTCH1, PROX1, ROBO2, SLIT2, SLIT3, SMAD4, SMAD7, SOX4, TGFBR1, ZFPM1, ZFPM2

Further genes annotated to more specific terms (1):
ID2

Identifier: GO:0060412
Synonyms: interventricular septum morphogenesis
Parent terms: is a cardiac septum morphogenesis; part of ventricular septum development
Child terms with annotated genes: membranous septum morphogenesis (1); muscular septum morphogenesis (1)
